serine-type endopeptidase activity
Danio rerio, Gene Ontology annotations

Catalysis of the hydrolysis of internal, alpha-peptide bonds in a polypeptide chain by a catalytic mechanism that involves a catalytic triad consisting of a serine nucleophile that is activated by a proton relay involving an acidic residue (e.g. aspartate or glutamate) and a basic residue (usually histidine).

Identifier: GO:0004252
Parent terms: is a endopeptidase activity; is a serine-type peptidase activity
Aspect: molecular function
Evidence codes: IBA biological aspect of ancestor; IEA electronic annotation

Genes annotated directly (2):
- cubn (cubilin (intrinsic factor-cobalamin receptor)): enables, IBA
- csmd3b (CUB and Sushi multiple domains 3b): enables, IBA

Genes annotated directly: enables, IEA (74):
anos1a, apeh1, c1s.2, c3a.1, cfb, cfi, corin, f7i, fap, furinb, gzm3, gzmk, hgfac, hp, hpn, htra2-15, htra2-3, htra2-6, htra2-8, htra3b, immp1l, immp2l, lonp1, lonp2, masp1,
ovch1, pamr1a, pamr1b, parlb, pcsk5a, pcsk5b, pcsk6, plg, prepl, prss12, prss23, prss59.2, rhbdf1b, si:ch1073-280e3.1, si:ch211-212d10.1, si:ch211-51a6.2, si:ch73-127m5.1, si:dkey-112g5.14, si:dkey-21e2.11, si:dkey-21e2.14, si:dkey-21e2.4, si:dkey-32n7.7, si:dkey-33m11.7, si:dkey-33m11.8, si:dkey-78l4.4,
si:dkey-78l4.5, si:dkey-78l4.7, si:dkey-78l4.8, si:dkey-9p24.5, si:dkeyp-93a5.3, st14, st14a, tmprss13a, tmprss13b, tmprss15, tmprss3a, tmprss4a, tmprss4b, tmprss5, tmprss6, tmprss9, tpp1, tpp2, tysnd1, wu:fb58h05, zgc:100868, zgc:123217, zgc:123295, zgc:153968

Genes annotated directly: enables, IEA; IBA (49):
- proza (protein Z, vitamin K-dependent plasma glycoprotein a)
- si:dkey-33c12.12 (si:dkey-33c12.12)
- si:dkey-21e2.13 (si:dkey-21e2.13)
- parla (presenilin associated, rhomboid-like a)
- gzm3.2 (granzyme 3, tandem duplicate 2)
- ela2 (elastase 2)
- f7l (coagulation factor VII, like)
- pcsk7 (proprotein convertase subtilisin/kexin type 7)
- tmprss3b (transmembrane serine protease 3b)
- masp2 (MBL associated serine protease 2)
- rhbdd3 (rhomboid domain containing 3)
- cela1.1 (chymotrypsin like elastase family member 1, tandem duplicate 1)
- plat (plasminogen activator, tissue)
- f2 (coagulation factor II, thrombin)
- zgc:171509 (zgc:171509)
- zgc:171592 (zgc:171592)
- gzm3.4 (granzyme 3, tandem duplicate 4)
- zgc:163079 (zgc:163079)
- htra1b (HtrA serine peptidase 1b)
- ela3l (elastase 3 like)
- prozb (protein Z, vitamin K-dependent plasma glycoprotein b)
- si:dkey-238d18.3 (si:dkey-238d18.3)
- cela1.2 (chymotrypsin like elastase family member 1, tandem duplicate 2)
- si:dkey-78l4.2 (si:dkey-78l4.2)
- si:dkey-78l4.10 (si:dkey-78l4.10)
- f9bl
- f10 (coagulation factor X)
- gzm3.3 (granzyme 3, tandem duplicate 3)
- rhbdd2 (rhomboid domain containing 2)
- pcsk9 (proprotein convertase subtilisin/kexin type 9)
- cela1.3 (chymotrypsin like elastase family member 1, tandem duplicate 3)
- gzma (granzyme A)
- mbtps1 (membrane-bound transcription factor peptidase, site 1)
- si:dkey-78l4.6 (si:dkey-78l4.6)
- htra2-7 (HtrA serine peptidase 2-7)
- htra1a (HtrA serine peptidase 1a)
- tmprss7 (transmembrane serine protease 7)
- habp2 (hyaluronan binding protein 2)
- swift (swift)
- htra2-10 (HtrA serine peptidase 2-10)
- si:dkey-21e2.10 (si:dkey-21e2.10)
- si:dkey-10b15.8 (si:dkey-10b15.8)
- si:dkey-21e2.7 (si:dkey-21e2.7)
- si:dkey-84o3.7 (si:dkey-84o3.7)
- htra4 (HtrA serine peptidase 4)
- si:dkey-78l4.1 (si:dkey-78l4.1)
- zmp:0000001088 (zmp:0000001088)
- si:dkey-16l2.17 (si:dkey-16l2.17)
- procb

Shown not to apply (1):
- rhbdf1a (rhomboid 5 homolog 1a (Drosophila)): enables, IBA
